Periodic Hypokalemic Paresis
Homo sapiens, Harmonizome dataset DisGeNET Gene-Disease Associations

Episodes of muscle weakness associated with reduced levels of potassium in the blood. (Human Phenotype Ontology, HP_0008153)

Link: https://www.disgenet.org/browser/0/1/0/C4021553
Set type: disease
Association: gene-disease associations curated from genetic association studies
Measurement: genetic association by data aggregation from genome-wide association and other genetic association studies

Genes (9):
CA2 CACNA1S CDH23 GABRA3 KCNE3 KCNJ18 KCNJ2 SCN4A SLC4A1
